Gene list: BL1020 (FAM184B)
Species: Homo sapiens
Database: Harmonizome dataset NURSA Protein Complexes
Set type: protein complex
Association: protein-protein complex associations by identification of protein in complex recovered using IP-MS
Measurement: protein complex by immuno-precipitation followed by mass spectrometry

Genes (268):
WAC, NUMA1, RPS8, ANLN, CDK12, LRRFIP2, RPL7, FABP5, HDAC1, RPL22, JUP, GARS1, SHKBP1, EEF1B2, PRDX1, PAF1, PCBP2, HSPA8, TFG, H2BC3, LOC653155, DNM1L, PRKAR2A, CBLC, LYST,
NPM1, PLOD3, ATG2A, RPL23, KARS1, EIF2S1, TUBA3E, RPS3A, RPLP0, RIPOR1, AHNAK, DDX39A, XPO4, ELOA, EPRS1, IL36G, UBE2S, PCMTD1, CRNKL1, HSPB1, DARS1, EIF4A1, COLEC11, HSPA1B, CBFA2T2,
ITIH4, IPO5, P4HB, CSE1L, TUBB2A, PRAMEF14, RPL12, ARG1, KCTD1, CFL2, TUBA1C, TPI1, SERPINA12, DCAF7, ATE1, BAG3, RPS16, MARS1, SLC46A3, ZEB1, ATG9B, SERPINB4, TOP2A, RUVBL1, FHL2,
S100A7, FRMPD3, TRIP13, PRDX2, RAB1A, EEF1A2, RPLP2, U2AF1, ACTB, RPS28, RPL10A, GTF2I, PREP, PBRM1, LGALS7B, CSTB, ATM, SKIC8, CKAP5, TUBB3, TRIM21, SBSN, LYZ, MAD1L1, SYNCRIP,
CTR9, CPT1B, CELSR1, DCD, CASP14, DPYSL2, SH3BGRL3, CYP2E1, H4C1, CALML5, EEF1E1, KCTD3, PCMT1, HNRNPU, PTBP1, ENO1, GORAB, EXOSC2, RUVBL2, TYMP, AIMP1, MAPK8IP3, OSBPL9, WDR47, RPL8,
TUBB, CLTA, COPG1, DDX3Y, NDRG1, ACTG1, SMARCA5, LARS1, CLTC, MIF, VIM, DDB1, MATR3, TARDBP, DSG1, SAR1B, COLGALT1, WDR45, H2AZ2, OPLAH, PRPF19, SERPINB3, SNPH, GSTP1, MYL6,
LELP1, RPS2, TUBB4B, LDHA, HSPB8, TOX4, LENG8, ACTG2, ZNF185, SHROOM3, RPS15A, XRCC5, IARS1, CNOT12, TRA2A, MTREX, NUCLEOLIN, RPS19, HSPA5, DDX17, XRCC6, KIF14, UBB, PPP1R10, PLOD1,
HSP90AB1, ZG16B, WDR82, FOXN3, HSPA6, KIF2C, BTBD10, ZNF100, AFF1, FHL3, ZFTRAF1, SLTM, CCDC102A, EEF1G, RCCD1, LIFR, ADH4, DSP, PARP1, RPS12, HELLS, HSP90AA1, SNX13, RPS14, XRCC1,
PPP1CB, CDC5L, PCBP1, KCTD15, ARF4, MYH9, KCTD20, CDC73, QARS, RPS18, HSPA2, CCAR2, CCT8, RARS1, ZNF473, TUBB6, SQSTM1, EXOSC10, FSD1L, CCT2, AMBRA1, CFAP263, CCT3, CLASP1, PALS1,
CEP170B, MYL12B, RFC5, SRP9, PHGDH, HSPA1A, VEPH1, TXN, RAB5C, ERCC5, ELOC, ARFGAP2, USP36, LMNA, RPL11, HSPA1L, EXPH5, CALML3, TUBA4A, LEO1, CUL4A, SFN, TJP2, CAD, APOE,
GCNT4, PRRC2B, ARFGEF2, GNGT1, EEF1D, HSPA4, BAG2, GTF2IRD1, CNOT1, MAP4, EEF1A1, RPL23A, DBI, RPS3, PFN1, FLG, LIG3, YWHAZ
